Organism: Saccharomyces cerevisiae S288C
Source: Gene Ontology annotations
Aspect: biological process
Evidence codes: IGI genetic interaction; IMP mutant phenotype

Genes annotated directly (2):
- AKL1 (serine/threonine protein kinase AKL1): involved in, IMP PMID:17178891; IMP PMID:28069741; IMP PMID:29895620
- PRK1 (serine/threonine protein kinase PRK1): involved in, IMP PMID:12956961; IGI with SCD5 PMID:13679512

GO term: negative regulation of clathrin-dependent endocytosis
Any process that stops, prevents or reduces the frequency, rate or extent of clathrin-mediated endocytosis.
Identifier: GO:1900186
Synonyms: down regulation of clathrin coated pit-dependent endocytosis; down regulation of clathrin-dependent endocytosis; down regulation of clathrin-mediated endocytosis; down-regulation of clathrin coated pit-dependent endocytosis; down-regulation of clathrin-dependent endocytosis; down-regulation of clathrin-mediated endocytosis
Parent terms: is a negative regulation of receptor-mediated endocytosis; is a regulation of clathrin-dependent endocytosis
Regulates: negatively regulates clathrin-dependent endocytosis
